Transcription factor: Isx (intestine specific homeobox) (part 3 of 5)
Species: Mus musculus
Database: UniBind robust binding sites
Method: ChIP-seq peaks with a well-placed motif match, within 1000 bases of a transcription start site; from most of the collection's experiments

Genes with a site, most supported first, continued:
Gm9970, Zfp512, ENSMUSG00000106950, AI839979, Mrpl33, Rbks, Babam2, ENSMUSG00000088514, Gm43811, Gm43852, Pisd, Prr14l, Depdc5, Uvssa, Fam53a, ENSMUSG00000097271, Slbp, ENSMUSG00000106834, Tmem129, Tacc3, Letm1, Nelfa, Rnf4, Tnip2, Sh3bp2,
Nop14, Grk4, Trmt44, Acox3, Ablim2, Grpel1, 2210406O10Rik, Tada2b, Cfap184, Bloc1s4, Gm43701, Man2b2, Wfs1, Zbtb49, Lyar, Tmem128, Slc2a9, Wdr1, Zfp518b, Bod1l, Med28, Ncapg, 1600023N17Rik, Lcorl, ENSMUSG00000105459,
Dhx15, 9230114K14Rik, Sepsecs, Zcchc4, Anapc4, Smim20, Gm40304, Stim2, Pcdh7, 4932441J04Rik, Pgcka1, Rell1, Klf3, Tlr1, Tmem156, Wdr19, Gm43628, Rfc1, Ugdh, Pds5a, N4bp2, ENSMUSG00000106978, Apbb2, Tmem33, Gm40314,
Slc30a9, Shisa3, ENSMUSG00000106947, Atp8a1, Gm5108, Atp10d, Nfxl1, Gm43717, Tec, Ociad1, Usp46, Snora26, Dancr, Gm43416, Fip1l1, Gm18345, Kit, ENSMUSG00000107061, Srd5a3, Tmem165, Clock, Gm7467, Exoc1, Cracd, Aasdh,
ENSMUSG00000072852, Ppat, Paics, Spmap2l, Polr2b, Noa1, Igfbp7, Uba6, Ythdc1, Utp3, Grsf1, Mob1b, Ankrd17, Gm9958, Rchy1, Thap6, Cdkl2, G3bp2, Uso1, Nup54, Scarb2, 2010109A12Rik, Ccni, Mrpl1, Anxa3,
Gm33370, Gm33100, Prdm8, ENSMUSG00000045238, Cfap299, ENSMUSG00000089809, Hnrnpd, Enoph1, Hnrnpdl, Sec31a, Lin54, Mrps18c, Helq, Gm43511, Gpat3, ENSMUSG00000087611, Wdfy3, ENSMUSG00000106492, Hsd17b11, Nudt9, Spp1, Gm42793, ENSMUSG00000106438, ENSMUSG00000105826, Lrrc8c,
Cdc7, Ccdc18, Tmed5, Dr1, Pigg, Gm43081, Pcgf3, Idua, Fgfrl1, Golga3, ENSMUSG00000086247, Pgam5, Pole, Fbrsl1, Gm42596, Pus1, Chek2, Hscb, Cryba4, Tpst2, Tfip11, Srrd, Hps4, Gm43246, Lhfpl7,
Sart3, Iscu, Selplg, Gm17122, Coro1c, Ssh1, Usp30, Alkbh2, Myo1h, Kctd10, Ube3b, Mmab, Mvk, Gltp, Tchp, Git2, Gm57857, 2210016L21Rik, Mlec, Cabp1, Pop5, Rnf10, Srsf9, Cox6a1, ENSMUSG00000107288,
ENSMUSG00000094377, ENSMUSG00000096243, Gcn1, Cit, ENSMUSG00000090728, C330018A13Rik, ENSMUSG00000086047, Taok3, Vsig10, ENSMUSG00000072688, Wsb2, Fbxw8, Spring1, Drc10, Tpcn1, Ddx54, Rita1, Oas1c, Oas1b, Rpl6, Gm26205, Trafd1, Gm42020, Acad10, Brap,
Atxn2, Ppp1cc, Vps29, Rad9b, Arpc3, Atp2a2, Ift81, P2rx4, Camkk2, Gm43684, Anapc5, Orai1, ENSMUSG00000106555, Gm38102, Psmd9, Diablo, Vps33a, Gm42651, Hcar2, Denr, Ccdc62, Vps37b, ENSMUSG00000106261, Abcb9, Ogfod2,
ENSMUSG00000085433, Arl6ip4, Sbno1, ENSMUSG00000099144, Kmt5a, Rilpl2, Ddx55, Gtf2h3, Eif2b1, ENSMUSG00000104932, Ubc, Gm10382, Slc15a4, Gm43474, Sfswap, ENSMUSG00000104873, Septin14, Mrps17, Nipsnap2, Psph, Cct6a, Chchd2, Nupr2, Crcp, Kctd7,
Tyw1, Rcc1l, B230377A18Rik, Gtf2ird2, Gtf2ird1, Gm42882, Mettl27, 9030607J07Rik, Abhd11, Stx1a, Tbl2, Bcl7b, ENSMUSG00000106913, Nsun5, Rhbdd2, Tmem120a, Styxl1, Mdh2, Ssc4d, Lrwd1, Alkbh4, Prkrip1, Gm5050, Cux1, Ift22,
4933404O12Rik, Vgf, Trim56, Ufsp1, Mir8116, Gnb2, Epo, ENSMUSG00000090873, Mospd3, ENSMUSG00000105408, ENSMUSG00000029720, Fbxo24, Lrch4, Spacdr, Ppp1r35, Mepce, Zcwpw1, Zscan21, Zfp113, Cops6, Ap4m1, Mcm7, 6330418K02Rik, Dnaaf5, ENSMUSG00000086873,
Cox19, C130050O18Rik, Micall2, Ints1, Mafk, Gm26938, Mad1l1, Mrm2, Nudt1, Snx8, Eif3b, Brat1, Sdk1, Ap5z1, Wipi2, Fbxl18, Rnf216, Spdye4b, Rbak, Zfp316, BC030343, Ints15, Gm42501, Kdelr2, Gm20635,
Daglb, Rac1, Usp42, ENSMUSG00000097287, Ccz1, ENSMUSG00000093856, Bhlha15, Tecpr1, Gm43267, Trrap, Arpc1a, Arpc1b, Pdap1, Bud31, Zkscan14, Zkscan5, Zfp655, ENSMUSG00000105542, Rnf6, Gpr12, Rpl21, Rasl11a, Gtf3a, Mtif3, Polr1d,
Pan3, Pomp, Slc46a3, 2210417A02Rik, ENSMUSG00000087647, 8430423G03Rik, Gm15409, Gm42791, 5930430L01Rik, Uspl1, Mm2pr, Hsph1, B3glct, Brca2, N4bp2l2, ENSMUSG00000106734, Gng11, Bet1, Slc25a13, Sem1, Sdhaf3, Gm26774, Asns, Rpa3, Umad1,
Gm45062, Glcci1, Ica1, Phf14, Tmem168, Tfec, Tes, Gm15473, ENSMUSG00000085264, Capza2, Lsm8, ENSMUSG00000106874, Ing3, Fam3c, Wasl, Pot1a, Zfp800, Snd1, Rbm28, Impdh1, Gm17172, Calu, Atp6v1f, Tnpo3, Ube2h,
1700095J07Rik, Cep41, Lncpint, 2210408F21Rik, Bpgm, Cyren, Stmp1, Mtpn, Zc3hav1l, Zc3hav1, Ift56, Ubn2, Gm42962, Parp12, 4930599N23Rik, Kdm7a, Gm49041, Rab19, 8030453O22Rik, Adck2, Wee2, Ssbp1, Mgam, Trbv1, Gm38276,
Trbv5, Cul1, ENSMUSG00000052241, Ezh2, Rny1, Zfp282, Krabd3, Gm16630, Gimap9, Gimap6, Aoc1, Ccdc126, Pals2, Osbpl3, Spmip4, Skap2, Gm44077, ENSMUSG00000099068, Hoxa4, Hoxa3, Gm28308, Mir196b, Hoxa11, ENSMUSG00000098435, ENSMUSG00000098683,
ENSMUSG00000098717, ENSMUSG00000098969, ENSMUSG00000099248, Tax1bp1, Gm43966, ENSMUSG00000081872, Jazf1, ENSMUSG00000108060, Chn2, Gars1, Lsm5, Avl9, Kbtbd2, ENSMUSG00000108080, Nt5c3, Vmn1r4, Herc3, Smarcad1, Gm25260, Gm42889, Tacstd2, Gm23346, Krcc1, Mir8112, Chmp3,
ENSMUSG00000107406, Kdm3a, ENSMUSG00000108371, Sftpb, Usp39, Rnf181, Mat2a, Particl, Capg, Retsat, Elmod3, Tgoln1, Tcf7l1, Pole4, Gm17034, Loxl3, Dok1, Aup1, Htra2, Pcgf1, Mrpl53, ENSMUSG00000087578, Mogs, Wbp1, Ino80b,
Tet3, Dguok, Stambp, Vax2, Vax2os, ENSMUSG00000098848, Nagk, Alms1, Nat8f4, Tprkb, Nat8f1, Dusp11, 4930553P18Rik, Snrpg, C87436, ENSMUSG00000101655, 1600020E01Rik, Snrnp27, Gm44036, Aak1, 2610306M01Rik, Arhgap25, Aplf, E230015B07Rik, Isy1,
Copg1, Rab7, Ruvbl1, Sec61a1, Gm44430, Mcm2, Slc41a3, Iqsec1, Tmem43, Chchd4, Gm45217, ENSMUSG00000108574, Ccdc174, Gm44712, Mrps25, ENSMUSG00000045095, Slc25a26, Arl6ip5, Gm20705, Trnt1, Setmar, Sumf1, Itpr1, Gm16433, Bhlhe40,
0610040F04Rik, Edem1, Oxtr, Rad18, Srgap3, Gm44081, Thumpd3, Gm43868, Gt(ROSA)26Sor, Mtmr14, Ogg1, Gm15492, Tada3, Arpc4, Emc3, Fancd2, Brk1, Vhl, Irak2, Tatdn2, Sec13, Hrh1, Atg7, Tmem40, Rpl32,
Snora7a, Gm44206, Mbd4, Plxnd1, Zfand4, Marchf8, Gm44957, Zfp422, Zfp239, Hnrnpf, ENSMUSG00000042087, Gm43863, ENSMUSG00000093105, Csgalnact2, Bms1, Adipor2, Erc1, Wnk1, Ninj2, Ccdc77, Kdm5a, Il17ra, Hdhd5, Atp6v1e1, Bcl2l13,
Gm44260, Tuba8, Gm15856, Gm44148, M6pr, Phc1, Aicda, Gm16556, Gm5112, Clec4e, Pex5, Lpcat3, Phb2, Emg1, Ptpn6, Grcc10, Rnu7, Spsb2, Tpi1, Mlf2, Cops7a, Zfp384, Ing4, Gm44597, Chd4,
Mir7045, Nop2, Gapdh, Mrpl51, Ncapd2, ENSMUSG00000030337, Ltbr, ENSMUSG00000101191, Ndufa9, Tspan9, Foxm1, Itfg2, BC035044, Gm44000, Clec2d, Cd69, Olr1, Klra17, Klra2, Gm44182, Smim10l1, Etv6, Gm17088, Gm17089, Dusp16,
Gpr19, 2810454H06Rik, Lockd, H4c16, Gm43969, H2aj, ENSMUSG00000105415, Wbp11, BC049715, Arhgdib, Strap, Dera, Mgst1, Pyroxd1, Recql, Golt1b, ENSMUSG00000107839, C2cd5, Gm31108, Irag2, Etfrf1, Dnai7, ENSMUSG00000087277, Rassf8, ENSMUSG00000085658,
Med21, Stk38l, Mrps35, Klhl42, Ccdc91, ENSMUSG00000072660, Ergic2, 4732416N19Rik, Ipo8, 2610017A05Rik, Caprin2, Sinhcaf, Amn1, Tarm1, Tfpt, Prpf31, Cnot3, ENSMUSG00000085039, Tsen34, Mboat7, Pira12, Leng8, D030047H15Rik, Leng9, Rdh13,
Ppp1r12c, Hspbp1, Tmem150b, Rpl28, Ube2s, Isoc2b, Zfp579, Zfp865, Zfp580, Ccdc106, U2af2, Gm45133, Epn1, Rasl2-9, Zfp787, Gm45841, Gm36371, Gm45069, Zfp28, Zfp954, Gm44697, ENSMUSG00000098900, ENSMUSG00000110105, Clcn4, Mir5620,
Zfp606, Zfp110, Rps5, Zfp446, Zbtb45, Chmp2a, Mzf1, Nop53, ENSMUSG00000093249, Dhx34, Ccdc9, Ap2s1, Slc1a5, Calm3, Gm44561, Pglyrp1, ENSMUSG00000086533, Sympk, Foxa3, Qpctl, Snrpd2, Opa3, ENSMUSG00000089636, ENSMUSG00000097266, Gm44698,
Ercc1, Gm45167, Trappc6a, Bloc1s3, Gemin7, Clasrp, Relb, Clptm1, Apoc2, Tomm40, Lncob1, Nectin2, Cblc, Gm16174, Zfp180, Zfp235, Zfp111, Zfp94, Smg9, Plaur, Irgq, Gm53033, Phldb3, Gm4598, Cd177,
Atp1a3, Pou2f2, Dedd2, ENSMUSG00000108523, Gsk3a, Cic, Pafah1b3, Megf8, Ccdc97, Egln2, Rab4b, Snrpa, Actmap, Shkbp1, Sptbn4, Blvrb, Sertad1, Pld3, 2310022A10Rik, ENSMUSG00000108592, Zfp607b, Zfp60, Zfp59, Zfp974, Zfp780b,
Zfp850, Fbl, ENSMUSG00000109015, Eid2b, Supt5, Rps16, ENSMUSG00000077711, Zfp36, Gm44710, Paf1, Med29, Gmfg, Nccrp1, Pak4, Mrps12, Sars2, Sirt2, Nfkbib, Hnrnpl, Gm44702, Map4k1, Eif3k, Fam98c, ENSMUSG00000099098, Catsperg1,
Yif1b, Ppp1r14a, Zfp84, Zfp790, Zfp940, Gm26554, Mir7668, Zfp383, Zfp14, Zfp82, Cox7a1, Tbcb, Polr2i, Alkbh6, Hcst, Lin37, Psenen, U2af1l4, Gm49396, Cox6b1, Haus5, Gm21982, Tmem147, Tmem147os, Gm44662,
Lsr, Fam187b, Fxyd5, Gramd1a, Uba2, Gm12758, ENSMUSG00000086526, Garre1, Cep89, Ankrd27, Rgs9bp, Dpy19l3, Uri1, 1600014C10Rik, ENSMUSG00000108332, Zfp619, Gm33989, 2610021A01Rik, Etfb, Etfbl, Zfp175, Gm44818, Zfp719, Zfp819, 2310002F09Rik,
1700028J19Rik, 2410002F23Rik, Gm28496, 1700008O03Rik, Josd2, Vrk3, Zfp473, Atf5, ENSMUSG00000074141, Nup62, Akt1s1, Tbc1d17, Mir707, Pnkp, Ap2a1, ENSMUSG00000109111, Prmt1, Irf3, Bcl2l12, Scaf1, Prr12, Nosip, Prrg2, Rps11, Gm45713,
Flt3l, Pih1d1, Aldh16a1, Slc17a7, Cd37, Slc6a21, Trpm4, Snrnp70, ENSMUSG00000076036, Bax, Dhdh, Bcat2, Dbp, Sphk2, Rpl18, Cyth2, Gm45444, Grwd1, ENSMUSG00000110020, Grin2d, Kdelr1, Sergef, Gtf2h1, Hps5, Ldha,
Tsg101, Uevld, Spty2d1, Gm32031, Gm14377, Mrgprx3-ps, Zdhhc13, Prmt3, Fancf, Gas2, Cyfip1, Herc2, Gm34121, Atp10a, Gm27252, Mtmr10, Gm45212, Mphosph10, Mcee, Tm2d3, Selenos, Gm45081, Lrrk1, Adamts17, Lrrc28,
Synm, Gm45102, Gm44686, Chaserr, Slco3a1, ENSMUSG00000087896, Mrps11, Mrpl46, Det1, ENSMUSG00000108791, Fanci, Ticrr, Pex11a, Wdr93, Ap3s2, ENSMUSG00000097699, Gm21057, ENSMUSG00000108757, Sema4b, Gm45206, Vps33b, Prc1, Rccd1, Fes, Iqgap1,
Wdr73, Sec11a, Rps17, Cpeb1, 2900076A07Rik, Whamm, 3110040N11Rik, Gm45845, Gm45016, Btbd1, Tm6sf1, Gm45014, ENSMUSG00000109383, Ctsc, Tmem135, Gm44995, Hikeshi, Eed, E230029C05Rik, Picalm, 2310010J17Rik, Crebzf, Tmem126a, Gm44907, Ccdc90b,
Ankrd42, Gm37008, Pcf11, Alg8, Ints4, Clns1a, Rsf1os2, Lrrc32, Gm18943, Rps3, Snord15a, Slco2b1, Neu3, ENSMUSG00000109002, Rnf169, Kcne3, Ppme1, C2cd3, Coa4, Mrpl48, Rab6a, Plekhb1, Fam168a, Relt, Gm44545,
P2ry2, ENSMUSG00000109171, Fchsd2, Atg16l2, Arap1, ENSMUSG00000110239, ENSMUSG00000110301, ENSMUSG00000073985, Lrrc51, Numa1, Xntrpc, Rnf121, Xndc1, Pgap2, Rhog, Stim1, Rrm1, Trim21, Trim68, Or51d1, Trim12a, Gm15133, Trim12c, Trim30a, Fhip1b,
Gm45885, Arfip2, ENSMUSG00000089847, Gm45799, Taf10, Rpl27a, Snora3, Tmem9b, 4930431P19Rik, Tmem41b, Gm23100, Zfp143, ENSMUSG00000073867, Sbf2, Ampd3, Ctr9, Usp47, Far1, Pde3b, 4933406I18Rik, Snord14a, Rps13, Pik3c2a, ENSMUSG00000108461, Rps15a,
Arl6ip1, Itpripl2, ENSMUSG00000108979, Knop1, Iqck, Thumpd1, Rexo5, Eri2, Lyrm1, Dcun1d3, Mosmo, ENSMUSG00000097343, Eef2k, Polr3e, Mettl9, ENSMUSG00000053358, Cog7, Gm44987, Ubfd1, Ears2, Dctn5, Palb2, Tnrc6a, Arhgap17, Lcmt1,
Kdm8, Nsmce1, Lat, Spns1, Nfatc2ip, Gm45141, Rabep2, Sh2b1, Tufm, Atxn2l, Eif3c, Gm25579, Cln3, Apobr, Sgf29, 2510046G10Rik, Bola2, Slx1b, Mapk3, Ypel3, ENSMUSG00000055323, Ppp4c, Aldoa, Taok2, Pagr1a,
Pagr1b, Maz, Kif22, AI467606, Spn, Cd2bp2, Zfp553, Sephs2, Gm44729, Zfp768, Zfp747, Zfp747l1, Zfp764l1, Zfp764, Zfp688, Zfp689, B130055M24Rik, Srcap, 1700008J07Rik, Phkg2, Gm28198, Rnf40, Cfap119, Zfp629, Orai3,
Stx4a, Zfp668, Zfp646, Kat8, Pycard, Gm45205, Itgam, ENSMUSG00000108596, Rusf1, Rgs10, Tial1, Gm32816, Inpp5f, Gm43580, Gm44674, Mcmbp, Sec23ip, Gm44672, Wdr11, Fgfr2, Nsmce4a, 2310057M21Rik, Bub3, Gm35147, Oat,
Lhpp, Fam53b, Eef1akmt2, Zranb1, Ctbp2, Uros, Bccip, Dhx32, Ptpre, Mki67, Mgmt, Gm45613, Cfap46, Gm16201, Spef1l, Zfp511, Tubgcp2, Echs1, Or12j3, Bet1l, Ric8a, Gm45785, Sirt3, Psmd13, Pgghg,
Ifitm2, Gm45717, Ifitm6, Gatd1, Pidd1, Rplp2, Cracr2b, Chid1, Tollip, Mob2, Tnni2, Tspan32os, Tssc4, Nap1l4, Cars1, ENSMUSG00000086828, Tnfrsf26, E230032D23Rik, Dhcr7, LTO1, Bc1, Gm16180, Pex11g, Pnpla6, Xab2,
Pet100, Stxbp2, Trappc5, Gm45231, Snapc2, Elavl1, Ccl25, Cers4, Gm7461, Gm6410, Efnb2, ENSMUSG00000040467, Arglu1, Mir7654, Lig4, Tnfsf13b, Rab20, ENSMUSG00000096957, Naxd, Ankrd10, Mir7238, Arhgef7, Tubgcp3, 4931415C17Rik, Atp11a,
F10, ENSMUSG00000091443, Cul4a, Pcid2, Champ1, Mcph1, Gm10060, Gm21769, 6820431F20Rik, 2610005L07Rik, Atp7b, Alg11, Slc25a15, Mrps31, Gm45453, Smim19, Slc20a2, Ikbkb, Kat6a, Gins4, Gm45412, Ido1, Adam3, Tacc1, Nsd3,
Lsm1, Bag4, Hgsnat, Pomk, Fnta, ENSMUSG00000087981, Erlin2, Plpbp, ENSMUSG00000091154, Brf2, Rab11fip1, Tti2, Snord13, Mak16, Wrn, Purg, Ppp2cb, Gsr, Gtf2e2, ENSMUSG00000049476, Rbpms, Leprotl1, Gm29243, Dusp4, Tnks,
ENSMUSG00000054247, Ppp1r3b, Gm45469, Eri1, Mfhas1, Tusc3, Fgf20, Micu3, Mir7666, Zdhhc2, Vps37a, Cnot7, B430010I23Rik, Gm16192, ENSMUSG00000085672, Pcm1, Frg1, Ufsp2, Cfap96, Snx25, Gm15634, Cfap97, Slc25a4, Irf2, Gm16675,
Rwdd4a, Trappc11, Cdkn2aip, E030037K01Rik, Dctd, Aga, Neil3, Fbxo8, Cep44, Hand2os1, Hpf1, Cbr4, Msmo1, Klhl2, Tmem192, Gm45242, Tma16, Naf1, Nat2, Psd3, Zfp930, Zfp781a, Zfp868, Zfp869, Gmip,
Pbx4, Gatad2a, Sugp1, Mau2, Borcs8, Rfxank, ENSMUSG00000079033, Slc25a42, Ssbp4, Gm45546, Lrrc25, Jund, ENSMUSG00000080058, Mpv17l2, Pik3r2, ENSMUSG00000100691, Ccdc124, Map1s, Myo9b, Haus8, Use1, Babam1, Dda1, Ano8, Gtpbp3,
Plvap, Pgls, Colgalt1, Jak3, Zfp709, Zfp617, Zfp961, Gm39197, Klf2, ENSMUSG00000083922, Calr3, 1700030K09Rik, Cherp, Tmem38a, Smim7, ENSMUSG00000093276, Sin3b, Hmgxb4, Tmem184c, 1700092C02Rik, Slc10a7, Rbmxl1, Usp38, Noazfp, Gm45449,
Elmod2, Scoc, Ndufb7, Tecr, Dnajb1, Mir1668, Gm45778, Prkaca, Mir8111, Dcaf15, Gm26887, Mir27a, Mir24-2, Mir23a, Gm26532, Mir3074-2, Zswim4, D8Ertd738e, Yju2b, G430095P16Rik, Rad23a, Farsa, Gcdh, Get3, Tnpo2,
Fbxw9, A230103J11Rik, Dhps, Wdr83, Wdr83os, Man2b1, Vps35, Orc6, 4921524J17Rik, 1700051O22Rik, Neto2, Mir8109, Itfg1, Phkb, Lonp2, N4bp1, ENSMUSG00000098434, ENSMUSG00000098534, Brd7, Snx20, Nod2, Gm45640, Aktip, Nudt21, Ogfod1,
Bbs2, ENSMUSG00000110524, Slc12a3, Cpne2, Psme3ip1, Rspry1, Arl2bp, Ciapin1, Coq9, Polr2c, Ccdc102a, Adgrg3, Katnb1, Kifc3, Usb1, Zfp319, Csnk2a2, Gins3, Setd6, Cmtm3, Ciao2b, Cbfb, Hsf4, Matcap1, ENSMUSG00000110611,
E2f4, Tmem208, Fbxl9, Slc9a5, Atp6v0d1, ENSMUSG00000104168, Ripor1, Ctcf, Pard6a, Acd, Thap11, Edc4, Slc12a4, Dpep2, Nfatc3, Slc7a6, Slc7a6os, Prmt7, ENSMUSG00000054069, Utp4, Chtf8, Derpc, Sntb2, Pdf, Cog8,
Nip7, Terf2, Mir7075, Cyb5b, Nqo1, Wwp2, Psmd7, Txnl4b, Dhx38, Dhodh, Ist1, Ap1g1, Vac14, Cog4, Sf3b3, Ddx19a, Ddx19b, Exosc6, Glg1, Zfp1, Cfdp1, Tmem170, Gabarapl2, Kars1, Terf2ip,
Mon1b, Nudt7, Clec3a, ENSMUSG00000090217, Maf, Dynlrb2, 1700030J22Rik, Sdr42e1, Hsbp1, Mlycd, Taf1c, Gm15684, Gm38379, 1700016A09Rik, Clmb, Klhdc4, ENSMUSG00000077421, Gm37497, Zfpm1, Zc3h18, Piezo1, Cdt1, Cbfa2t3, Ankrd11, 2810013P06Rik,
Spg7, ENSMUSG00000064450, Cdk10, Vps9d1, Zfp276, Gm45866, Gm45890, Abcb10, Galnt2, Arv1, Ttc13, Fsaf1, Gnpat, Sprtn, Exoc8, Egln1, Tsnax, Disc1, Gm16237, Map10, Ntpcr, Coa6, Gm26397, Tomm20, Gm45746,
Cwf19l2, Casp4, Dcun1d5, Dync2h1, Birc2, Birc3, Jrkl, Mtmr2, Cep57, Fam76b, Endod1, Cwc15, Kdm4d, Fut4, 1700012B09Rik, Mre11a, Ankrd49, Panx1, Med17, Cep295, Smco4, Chordc1, Zfp317, Or7e176, Zfp560,
ENSMUSG00000110910, Zfp26, Zfp426, Zfp266, Zfp846, Fbxl12os, Gm48069, Pin1, Ppan, Dnmt1, Mrpl4, Icam1, Raver1, ENSMUSG00000086016, ENSMUSG00000111497, Cdc37, Pde4a, ENSMUSG00000097439, Keap1, Gm39302, Tmed1, AB124611, Yipf2, Timm29, Swsap1,
Prkcsh, Odad3, Zfp653, Gm16845, Gm49318, Ecsit, Elof1, Zfp809, Bbs9, Dpy19l1, Gm47772, Herpud2, Gm29642, Septin7, Gm48796, St14, Prdm10, Gm31408, Gm27201, St3gal4, 4930581F22Rik, Dcps, Srpra, Foxred1, Ddx25,
Pus3, Hyls1, Pate2, Pate11, Stt3a, Gm26787, Ei24, Ccdc15, Msantd2, Tbrg1, Zfp202, Gramd1b, Hspa8, ENSMUSG00000111167, 4930546K05Rik, Tbcel, Oaf, Nectin1, Thy1, Cbl, Nlrx1, Hinfp, Dpagt1, Vps11, Slc37a4,
Rps25, Trappc4, Ddx6, Arcn1, ENSMUSG00000111082, Ube4a, Mpzl3, Gm48840, Pcsk7, Rnf214, Pafah1b2, Bud13, Gm5617, Rbm7, Usp28, Zw10, ENSMUSG00000105991, Ttc12, Pts, Gm47077, Pih1d2, Nkapd1, Fdxacb1, Cfap68, Layn,
Btg4, Fdx1, Zc3h12c, Ddx10, Npat, Atm, Rab39a, Ireb2, Psma4, AY074887, Nrg4, Tmem266, Scaper, Gm7435, Pstpip1, ENSMUSG00000097111, Gm47175, Snx33, Imp3, Snupn, Ptpn9, Neil1, Commd4, Prmt2ip, Rpp25,
Cox5a, Ulk3, Edc3, Arid3b, Ubl7, Stoml1, Adpgk, Bbs4, Arih1, Lrrc49, ENSMUSG00000111180, Rplp1, Kif23, Paqr5, Glce, Mir5133, Cln6, Gm48855, Map2k1, Ints14, Parp16, ENSMUSG00000095738, ENSMUSG00000095892, Spg21, Oaz2,
Pclaf, Snx1, Rps27l, Tpm1, Rora, Ice2, Bnip2, Gm28731, Gtf2a2, Ccnb2, Sltm, Mindy2, Adam10, Polr2m, Tcf12, Mns1, Nedd4, Gm44503, Dnaaf4, ENSMUSG00000096559, Ccpg1, Pierce2, Rab27a, Rsl24d1, Gm38215,
Atosa, Arpp19, Mapk6, 4933433G15Rik, Ddx43, ENSMUSG00000090724, ENSMUSG00000087052, Mto1, Gm17324, Slc17a5, Cox7a2, Cdc50a, 4930429F24Rik, Phip, Ttk, Bckdhb, Gm36278, Tent5a, Rwdd2a, Pgm3, Cyb5r4, Cep162, Gm47620, Snx14, Zfp949,
9430037G07Rik, 9330159M07Rik, Gm26611, Gm47410, 4930524O08Rik, ENSMUSG00000111666, Plscr1, Dipk2a, Gm29395, U2surp, Gm28424, Atr, 1700065D16Rik, Atp1b3, ENSMUSG00000102097, Spsb4, Nmnat3, Copb2, ENSMUSG00000051074, Mrps22, Foxl2, Foxl2os, Dbr1, Stag1, Msl2,
Ppp2r3a, Cep63, Anapc13, Topbp1, Uba5, Acad11, Dnajc13, Gm37563, Acp3, Mrpl3, Nudt16, Aste1, Nek11, Pik3r4, Ppm1m, Poc1a, Dusp7, Acy1, Rad54l2, Rbm15b, ENSMUSG00000090207, Cish, Gm17040, Hemk1, 6430571L13Rik,
Nprl2, Cyb561d2, Rassf1, Tusc2, Hyal3, Naa80, Gnai2, Rbm5, Rbm6, Mon1a, Traip, Gm20661, Gmppb, Amigo3, Mst1, Apeh, Nicn1, Rhoa, Tcta, Ccdc71, Usp19, Qrich1, Impdh2, Arih2, Slc25a20,
Ip6k2, Celsr3, Uqcrc1, Shisa5, Trex1, Ccdc51, Tma7, Map4, Smarcc1, Elp6, Ptpn23, Kif9, Setd2, Mir8107, Nbeal2, Prss42, Gm10030, Rp31-ps19, Lrrfip2, Pdcd6ip, Cmtm6, Cmtm7, Cmtm8, Stt3b, Tgfbr2,
Azi2, Cmc1, Gm17399, Plcd1, Dlec1, Oxsr1, Acaa1a, Acvr2b, Wdr48, Gm2449, Gorasp1, Ttc21a, Csrnp1, ENSMUSG00000111792, Slc25a38, Rpsa, ENSMUSG00000111498, 5830454E08Rik, 1700020M21Rik, Ulk4, ENSMUSG00000110863, Zbtb47, ENSMUSG00000097820, Higd1a, ENSMUSG00000111079,
Gm26797, 9530059O14Rik, Zfp445, 1110059G10Rik, Kif15, Sacm1l, Lztfl1, Fyco1, Ccr1l1, Wdr45, Gm45208, Tfe3, Gripap1, Otud5, Slc35a2, Gm6787, Rbm3, Rbm3os, Ftsj1, Rpgr, Mid1ip1, Bcor, 1810030O07Rik, Med14, Gm14634,
Ddx3x, Cask, ENSMUSG00000082855, Usp11, Cfp, Uxt, A230072C01Rik, Dock11, Pgrmc1, Steep1, Nkrf, Septin6, Nkap, Ndufa1, Rnf113a1, Zbtb33, Cul4b, Mcts1, C1galt1c1, Thoc2, Xiap, Sash3, Utp14a, Slc25a14, Rbmx2,
Rap2c, ENSMUSG00000087365, Mospd1, Mmgt1, Htatsf1, Fmr1, ENSMUSG00000098736, Ids, Vma21, Cetn2, Nsdhl, Zfp275, Bcap31, Abcd1, Arhgap4, Naa10, Hcfc1, Irak1, Mir718, Mir5132, Emd, Rpl10, Atp6ap1, Gdi1, Fam50a,
Lage3, Slc10a3, G6pdx, Gab3, F8, Fundc2, Vbp1, Prrg1, Tab3, Pola1, Zfx, Eif2s3x, Klhl15, Amer1, Las1l, Mir223hg, Pja1, Pdzd11, Kif4, Snx12, Med12, Zmym3, Taf1, Rlim, Abcb7,
5530601H04Rik, Pbdc1, Atp7a, Brwd3, 2810403D21Rik, Chm, Cstf2, Zmat1, Slc25a53, Prps1, Psmd10, Atg4a, Nxt2, Alg13, Gnl3l, Fam120c, A230072E10Rik, Sat1, Sms, Mbtps2, Rps6ka3, Eif1ax, Sh3kbp1, Gm15201, Rbbp7,
Txlng, Ctps2, Ap1s2, Siah1b, Gemin8, Tceanc, Gm15232, Msl3, Hccs, Gm15246, ENSMUSG00000086695, Atp6v1h, ENSMUSG00000102706, Gm37225, Adhfe1, Gm15818, Cops5, Cspp1, A830018L16Rik, ENSMUSG00000099183, Gm38380, Gm29570, Rdh10, Ube2w, Gm38342,
Tmem70, Paqr8, 6720483E21Rik, Efhc1, Tram2, Ogfrl1, Sdhaf4, ENSMUSG00000102495, Fam135a, Gm37580, Adgrb3, Phf3, Bag2, Dst, Mir6896, Gm38336, Plekhb2, Gm37335, Fer1l5, Gm33533, ENSMUSG00000089141, Eif5b, Txndc9, Rev1, Gm16151,
Aff3, Rnf149, Map4k4, Il1r1, Slc9a4, Gm35801, Nck2, Uxs1, Tex30, Poglut2, Gulp1, Slc40a1, Gm17767, Inpp1, Asnsd1, Gm28551, Asdurf, Dnah7a, Stk17b, Coq10b, ENSMUSG00000103030, Boll, ENSMUSG00000104310, Aox1, Aox3,
Clk1, Gm20257, Tmem237, ENSMUSG00000097573, Bmpr2, Fam117b, Wdr12, Carf, ENSMUSG00000101188, Pard3b, Snora41, Gm26457, ENSMUSG00000098850, ENSMUSG00000105060, Dytn, Fastkd2, Mdh1b, Acadl, Gm29113, Mreg, ENSMUSG00000093956, Tmem169, Pecr, Xrcc5, ENSMUSG00000088666,
Tns1, Rufy4, Slc11a1, Ctdsp1, Prkag3, Wnt10a, Gm15841, Cnppd1, Retreg2, Zfand2b, Dnajb2, Dnpep, Gmppa, Gm15181, Slc4a3, Serpine2, Cul3, ENSMUSG00000113880, Trip12, Fbxo36, Gm16038, A630001G21Rik, ENSMUSG00000094834, Cab39, Spata3,
ENSMUSG00000087538, ENSMUSG00000091806, Nucleolin, ENSMUSG00000073627, Nmur1, Nppc, Ecel1, Chrng, ENSMUSG00000095281, Gm19582, Usp40, Gm15372, Gm15369, Gm15374, Arl4c, ENSMUSG00000088371, ENSMUSG00000103978, Gm28199, Gm7776, Ramp1, Scly, Ilkap, Hes6, Twist2, Ndufa10,
Gpc1, Dusp28, Gpr35, Sned1, Pask, Ppp1r7, Septin2, Hdlbp, Sept2, Bok, Gm7891, St8sia4, Zcchc2, Gm7160, ENSMUSG00000100247, Gm15391, Gm15389, Rnu4atac, ENSMUSG00000107722, Tfcp2l1, Epb41l5, ENSMUSG00000091876, Ptpn4, Cfap221, Dbi,
3110009E18Rik, Steap3, Htr5b, ENSMUSG00000101015, Nckap5, Mgat5, Tmem163, Ccnt2, 2900009J06Rik, Dars1, Cd55, ENSMUSG00000085526, Mapkapk2, Dyrk3, Avpr1b, Slc45a3, Gm29103, Gm15849, Dstyk, Rbbp5, 6030442K20Rik, Nfasc, Pik3c2b, Sox13, Zbed6,
Zc3h11a, Fmod, Gm38140, Chit1, ENSMUSG00000096676, Ppfia4, Adipor1, Rabif, Ube2t, Elf3, Tmem9, Ascl5, Kif21b, Gm15850, Inava, Gm17781, Gm4258, Gm37080, Gm37423, Gm43544, 4933436E23Rik, Cdc73, Ptgs2, Ptgs2os, Hmcn1,
Rnf2, ENSMUSG00000080878, Rgl1, Arpc5, Lamc1, Gm37669, Npl, Glul, Teddm2, Mir8114, Gm9530, Ier5, Mr1, ENSMUSG00000093286, Xpr1, Fam163a, Soat1, Abl2, Ralgps2, ENSMUSG00000101905, ENSMUSG00000049881, Rasal2, Gm24719, ENSMUSG00000103522, Rc3h1,
Gm37653, Gm22489, Gm50452, Snord80, ENSMUSG00000105780, Gm37634, ENSMUSG00000102817, Prrc2c, Prrx1, Slc19a2, Atp1b1, Mpc2, Dcaf6, Mpzl1, ENSMUSG00000103242, ENSMUSG00000102363, Gm37856, ENSMUSG00000102548, ENSMUSG00000088246, Gm37839, Gm37502, ENSMUSG00000053925, Pcp4l1, Fcer1g, B4galt3,
Ppox, Pfdn2, Nit1, Gm37097, Cd244a, Cd84, Pex19, Igsf8, Gm37145, Slamf9, 4933439K11Rik, Ifi206, Or10aa3, Fmn2, Kmo, Sdccag8, Cep170, Gm15423, Desi2, Hnrnpu, Kif26b, Cdc42bpa, Stum, Parp1, Lin9,
Sde2, Gm18036, Gm8146, ENSMUSG00000103722, Capn8, Susd4, Gm34068, Dusp10, 1700056E22Rik, Rpl21-ps1, 4930488B22Rik, Hlx, Mtarc1, Iars2, Gm37785, Bpnt1, Gm37849, Gm37896, Gm37422, Smyd2, Vash2, D730003I15Rik, Nenf, Pacc1, ENSMUSG00000103114,
Slc30a1, 1700034H15Rik, Kcnh1, 4930503O07Rik, A330023F24Rik, Gm16897, Cr2, Ppp1r14c, ENSMUSG00000089392, Gm21781, Gm22739, Mtrf1l, Ipcef1, Cnksr3, Pcmt1, Stxbp5, ENSMUSG00000112146, Adgb, Shprh, Fbxo30, ENSMUSG00000097007, Utrn, B230208H11Rik, Phactr2, Fuca2,
Gm32172, Hivep2, Gm47710, Gm47768, Cited2, Slc35d3, Map3k5, ENSMUSG00000092051, Pde7b, Eya4, Stx7, Moxd1, Epb41l2, Rnf146, Gm30698, Gm24286, Rnf217, Nkain2, Zup1, Trappc3l, Calhm5, Dse, Gm26564, Tspyl4, Hdac2,
ENSMUSG00000097742, Rfpl4b, Fam229b, Rev3l, Traf3ip2os1, Mfsd4b2, Gtf3c6, Ddo, Mettl24, Wasf1, Gpr6, Mical1, ENSMUSG00000085666, Foxo3, Sec63, Sobp, 9030612E09Rik, Pdss2, Bend3, 4933404K13Rik, Crybg1, ENSMUSG00000075162, Hace1, Nus1, Cep85l,
Gm47641, Mcm9, Pkib, Smpdl3a, Lims1, P4ha1, ENSMUSG00000094824, Dnajb12, Psap, Gm36750, ENSMUSG00000093573, Tbata, Gm48074, Lrrc20, D830039M14Rik, Tysnd1, Aifm2, Macroh2a2, Col13a1, Hk1, Hk1os, Supv3l1, 4930507D05Rik, Srgn, Stox1,
Tet1, Gm16128, Gm47615, Sirt1, Dnajc12, Gm7530, ENSMUSG00000048185, Ctnna3, ENSMUSG00000112267, 1110002J07Rik, Gm26576, Nrbf2, Gm47516, Arid5b, Gm47078, 4930545H06Rik, Cabcoco1, Cdk1, 1700113B09Rik, Ube2d1, Bcr, Gm46234, Adora2a, Snrpd3, Gucd1,
Lrrc75b, Ggt5, Cabin1, Ddt, Gstt3, Gm20441, Gstt2, Smarcb1, Chchd10, Mir6409, Gm16222, Lss, Adarb1, Pttg1ip, Sumo3, Gm49325, Pfkl, Gatd3a, Gm47976, Cstb, Pdxk, ENSMUSG00000055704, ENSMUSG00000112224, Hacl2, Syde1,
ENSMUSG00000112021, 2610008E11Rik, Plpp2, Bsg, Prss57, Palm, Plppr3, Tmem259, ENSMUSG00000095615, Abca7, Gpx4, Cbarp, Atp5f1d, Cirbp, Pwwp3a, Pcsk4, Reep6, Adamtsl5, Gm15124, Gm15123, Mex3d, Rexo1, Btbd2, Mknk2, Tmprss9,
Zbtb7a, Eef2, Snord37, Tbxa2r, Tektip1, Smim44, Nfic, Gm16105, Gm47697, Gna11, Tle6, BC024063, Hcfc2, Gm47073, Nuak1, Gm47962, 4930463O16Rik, ENSMUSG00000111487, Abtb3, ENSMUSG00000111609, ENSMUSG00000112451, Gm47362, Gm47363, ENSMUSG00000111884, ENSMUSG00000112326,
Pwp1, ENSMUSG00000112115, Gm48450, Gm48306, Washc3, Gm16235, Chpt1, Slc5a8, Bltp3b, Anks1b, Gm47591, Slc25a3, Cdk17, Elk3, Amdhd1, Ccdc38, ENSMUSG00000097689, ENSMUSG00000087798, Gm16155, Gm48867, Gm48868, Mrpl42, Nudt4, Gm24433, Galnt4,
Gm48768, ENSMUSG00000055108, Dusp6, Gm35722, Gm47101, Gm15664, Pawr, Gm36283, ENSMUSG00000088553, ENSMUSG00000111968, Osbpl8, Gm17849, Phlda1, Glipr1l1, Glipr1l3, Tph2, Tbc1d15, Ptprr, Gm49344, Mdm2, Slc35e3, Gm38289, ENSMUSG00000112716, Gm15910, ENSMUSG00000112846,
Gm48435, Gm18730, Gm48591, ENSMUSG00000111926, Srgap1, Gm36208, Usp15, ENSMUSG00000099088, Gm4129, Gm47862, ENSMUSG00000112208, Gm24179, Tsfm, Cyp27b1, Cdk4, Os9, Gm23664, Arhgef25, Ddit3, ENSMUSG00000092384, LOC139637967, Gm47200, Inhbe, Coxfa4l2, Gm48815,
Gm16229, Gm23996, ENSMUSG00000112909, Gls2, Cs, Gm23182, Coq10a, Smarcc2, Mir8105, Esyt1, Gm29585, Gm9182, Ormdl2, Sarnp, Gdf11, Or10p22, Or10p21, Tespa1, Drg1, Pik3ip1, Gm12592, Selenom, Smtn, ENSMUSG00000084310, Morc2a,
Tug1, ENSMUSG00000083015, Pes1, Mtfp1, Castor1, Gm11956, Gm11960, Zmat5, Uqcr10, Rhbdd3, Znrf3, Gm11962, Gm22471, Mrps24, ENSMUSG00000079988, ENSMUSG00000084280, Snhg15, Snora9, Adcy1, Ccdc201, Hus1, ENSMUSG00000088861, Gm11998, Fignl1, Vstm2a
